Organism: Aspergillus nidulans FGSC A4
Source: Gene Ontology annotations
Aspect: cellular component
Evidence codes: IBA biological aspect of ancestor; ISS sequence or structural similarity

Genes annotated directly (3):
- ANIA_04417 (protein ndc1): part of, IBA; ISS PMID:16987955
- ANIA_03454 (protein pom152): part of, IBA; ISS PMID:16987955
- ANIA_11123 (uncharacterized protein): part of, IBA

GO term: nuclear pore transmembrane ring
A subcomplex of the nuclear pore complex (NPC) that spans the nuclear membrane and anchors the NPC to the nuclear envelope. In S. cerevisiae, the transmembrane ring is composed of Pom152p, Pom34p, and Ndc1p. In vertebrates, it is composed of Gp210, Ndc1, and Pom121. Components are arranged in 8-fold symmetrical 'spokes' around the central transport channel. A single 'spoke', can be isolated and is sometime referred to as the Ndc1 complex.
Identifier: GO:0070762
Synonyms: NDC1 complex; NDC1 subcomplex
Parent terms: is a nuclear protein-containing complex; part of nuclear pore
